# PF-382 (part 1 of 2)

Organism: Homo sapiens
Source: Harmonizome dataset COSMIC Cell Line Gene Mutation Profiles
Set type: cell line
Association: gene-cell line associations by mutation of gene in cell line
Measurement: gene mutation by data aggregation

Genes (3290):
A1BG, A1CF, A2ML1, AADACL2, AAGAB, AAMP, ABCA10, ABCA13, ABCA2, ABCA3, ABCA5, ABCA6, ABCA7, ABCA9, ABCB11, ABCB8, ABCC10, ABCC12, ABCC5, ABCC8, ABCD1, ABCE1, ABCF1, ABCF2, ABCG5,
ABHD12, ABHD15, ABHD16A, ABI1, ABTB2, ABTB3, ACAA1, ACACB, ACAD11, ACAD8, ACAN, ACAP1, ACD, ACE, ACIN1, ACO2, ACOT11, ACOT4, ACOXL, ACSF2, ACSL3, ACSS2, ACTBL2, ACTL6B, ACTN1,
ACTN4, ACTR1A, ACTR1B, ACTR3B, ACTR8, ACVR1B, ACVRL1, ACY1, ADA2, ADAM15, ADAM17, ADAM23, ADAM33, ADAMTS16, ADAMTS17, ADAMTS18, ADAMTS2, ADAMTS9, ADAR, ADARB1, ADCY1, ADCY3, ADCY6, ADCY7, ADCYAP1R1,
ADGB, ADGRA2, ADGRB2, ADGRF1, ADGRF2P, ADGRG1, ADGRG5, ADGRL1, ADGRL2, ADGRL3, ADGRV1, ADIPOR2, ADNP2, ADORA2A-AS1, ADPRH, ADSS2, AEN, AFF1, AFF2, AFF3, AFF4, AFG2B, AFM, AGAP2, AGAP3,
AGBL1, AGRP, AHDC1, AHI1, AHNAK, AHNAK2, AHRR, AICDA, AIPL1, AK8, AKAP1, AKAP10, AKAP12, AKAP13, AKAP5, AKAP9, AKR1A1, ALAS1, ALDH1L1, ALG12, ALG2, ALK, ALKBH7, ALMS1, ALOX5,
ALPI, ALPK1, ALPK3, ALPP, ALS2, ALS2CL, ALX4, AMBN, AMBP, AMBRA1, AMELX, AMMECR1, AMPD3, AMY1C, ANAPC1, ANGEL1, ANGPT1, ANGPT4, ANGPTL2, ANK1, ANK3, ANKAR, ANKDD1A, ANKFN1, ANKFY1,
ANKHD1, ANKHD1-EIF4EBP3, ANKIB1, ANKRD11, ANKRD18A, ANKRD26, ANKRD44, ANKRD50, ANKRD52, ANKUB1, ANLN, ANO10, ANP32B, ANPEP, ANXA13, ANXA3, ANXA9, AOAH, AOX1, AP1AR, AP1B1, AP1M2, AP2A2, AP2B1, AP3S1,
APAF1, APBA2, APC, APC2, API5, APOD, APOF, APOL1, APP, AQP7, AQR, ARCN1, ARFGAP2, ARFGEF2, ARFGEF3, ARG2, ARHGAP1, ARHGAP11A, ARHGAP27, ARHGAP28, ARHGAP29, ARHGAP30, ARHGAP32, ARHGAP35, ARHGAP36,
ARHGAP40, ARHGAP44, ARHGDIA, ARHGEF10, ARHGEF10L, ARHGEF11, ARHGEF15, ARHGEF17, ARHGEF26, ARHGEF37, ARHGEF38, ARHGEF40, ARHGEF7, ARID1A, ARID4B, ARID5B, ARL10, ARL16, ARL4C, ARL5A, ARL9, ARMC8, ARMC9, ARMCX5, ARNT2,
ARRDC5, ARSB, ARSG, ARSH, ARSI, ARSK, ARSL, ASAP2, ASAP3, ASB2, ASCC2, ASCC3, ASH1L, ASIC5, ASL, ASPHD2, ASS1, ASTL, ASTN1, ASTN2, ATAD2, ATAD2B, ATAD5, ATCAY, ATF3,
ATG16L2, ATG2B, ATG4B, ATL3, ATM, ATP10D, ATP11C, ATP13A1, ATP13A4, ATP13A5, ATP1A2, ATP1B2, ATP2B2, ATP2B4, ATP2C2, ATP5MC2, ATP6AP1L, ATP6V0A1, ATP6V1B2, ATP7A, ATP8B2, ATP8B3, ATP9A, ATRX, ATXN2L,
ATXN7L3, AVPR1B, AXIN1, AXIN2, B3GAT1, B3GNT5, B4GALNT3, B4GALT3, BACH2, BAG6, BAHD1, BAIAP2L2, BAP1, BARHL1, BAZ1A, BAZ1B, BBS1, BBS12, BCAS1, BCKDHA, BCL11A, BCL11B, BCL7C, BCO1, BCOR,
BCORL1, BCR, BHLHE22, BICD2, BIRC2, BIRC5, BIRC6, BLNK, BLOC1S2, BLTP1, BLTP2, BLTP3A, BMP10, BMPR2, BMS1, BMX, BNIP1, BNIPL, BOC, BOD1L1, BPGM, BRCC3, BRD1, BRD3, BRD4,
BRPF1, BRSK1, BRWD3, BSN, BTBD7, BTF3, BUB1B, BYSL, BZW2, C1QL2, C1QL4, C1S, C5, C5AR2, CA9, CABIN1, CABLES1, CABLES2, CABP1, CABP7, CABYR, CACHD1, CACNA1A, CACNA1B, CACNA1C,
CACNA1F, CACNA1H, CACNA2D2, CACNA2D3, CACNA2D4, CADM2, CALB1, CALCR, CAMK2B, CAMKMT, CAMKV, CAMSAP2, CAMSAP3, CAPN10, CAPN6, CAPN8, CAPZB, CARD11, CARD14, CARM1, CASP2, CASP3, CASP4, CASS4, CASZ1,
CAV1, CAV2, CBFA2T3, CBLL1, CBX2, CBX4, CC2D2A, CCAR1, CCDC110, CCDC14, CCDC150, CCDC17, CCDC180, CCDC33, CCDC57, CCDC6, CCDC63, CCDC73, CCDC74A, CCDC87, CCDC88B, CCDC88C, CCIN, CCKAR, CCKBR,
CCL23, CCL5, CCN3, CCND3, CCNF, CCPG1, CCS, CCSER2, CCT3, CCT5, CD163L1, CD248, CD300LG, CD34, CD3G, CD5, CD9, CDC16, CDC20, CDC25C, CDC27, CDC42BPA, CDC42BPB, CDC42EP2, CDC42EP3,
CDC6, CDC7, CDH1, CDH12, CDH15, CDH19, CDH20, CDH23, CDH24, CDH8, CDH9, CDHR2, CDHR5, CDK5RAP2, CDK8, CDKL5, CDON, CDRT4, CEACAM4, CEACAM6, CEBPE, CELA3B, CELSR1, CELSR2, CELSR3,
CENPF, CENPL, CEP120, CEP128, CEP131, CEP135, CEP152, CEP192, CEP250, CEP295, CEP350, CEP43, CEP70, CEP85, CERS3, CERS6, CES3, CETN2, CETP, CFAP144P1, CFAP53, CFAP92, CFI, CGB1, CHCHD5,
CHD1, CHD3, CHD5, CHD6, CHD7, CHD8, CHD9, CHMP4B, CHMP7, CHN1, CHRD, CHRM4, CHRNA4, CHRNB1, CHST1, CHST10, CHST15, CHST5, CHST7, CHST8, CHUK, CIAO2B, CIITA, CILP, CIT,
CIZ1, CKAP2L, CKAP5, CLASP1, CLASP2, CLCN4, CLCNKB, CLDN16, CLDN3, CLEC2L, CLEC3A, CLIP1, CLIP2, CLOCK, CLPX, CLSPN, CLTC, CLTCL1, CLUH, CMIP, CMKLR1, CMTR2, CMYA5, CNEP1R1, CNGA3,
CNGA4, CNIH2, CNKSR1, CNKSR2, CNKSR3, CNN3, CNNM4, CNOT12, CNOT3, CNOT9, CNTN1, CNTNAP3, COBL, COG2, COG6, COG7, COG8, COL11A1, COL13A1, COL14A1, COL15A1, COL16A1, COL17A1, COL18A1, COL19A1,
COL1A1, COL1A2, COL21A1, COL22A1, COL24A1, COL27A1, COL3A1, COL4A2, COL4A3, COL4A5, COL4A6, COL6A3, COL6A6, COLEC12, COLGALT2, COPB1, COPB2, COPG1, COPS3, COQ8A, CORIN, CORO1B, CORT, CPA6, CPAP,
CPNE2, CPNE5, CPPED1, CPS1, CPSF3, CPT1A, CPVL, CPXCR1, CPXM1, CR2, CRACD, CRAMP1, CRAT, CRB1, CREB5, CREBBP, CREG1, CRELD1, CREM, CRIPAK, CRIPTO, CRISPLD2, CRMP1, CRYBG2, CRYZL1,
CSAD, CSF1R, CSF3R, CSH2, CSMD1, CSMD3, CSNK1E, CSNK1G3, CSPG4, CSPP1, CTC1, CTCF, CTCFL, CTDSP1, CTDSP2, CTNNB1, CTNND2, CTPS1, CTPS2, CTR9, CTSC, CTSW, CUEDC2, CUL1, CUL3,
CUL5, CUL9, CUX1, CUX2, CWC22, CWF19L1, CX3CR1, CXCL6, CXCR2, CXCR5, CYB5R4, CYBB, CYLD, CYP27A1, CYP2A7, CYP2B6, CYP2C8, CYP2C9, CYP3A43, CYP4F11, CYP4F2, CYP4F3, CYSLTR2, CYTH4, DAAM1,
DAB2, DAB2IP, DACT1, DACT2, DAG1, DAGLA, DAO, DAPK1, DARS1, DAXX, DBF4, DBF4B, DBT, DCAF12L1, DCAF12L2, DCAF15, DCAF4L1, DCAF5, DCAF6, DCAF7, DCAF8L1, DCBLD1, DCC, DCHS1, DCHS2,
DCLK2, DCLK3, DCLRE1A, DCSTAMP, DCTPP1, DCXR, DDAH2, DDC, DDIT4L, DDR2, DDX1, DDX10, DDX11, DDX18, DDX24, DDX27, DDX31, DDX3X, DDX4, DDX50, DECR2, DELE1, DELEC1, DENND1A, DENND4A,
DENND4C, DEPDC1B, DEPDC5, DEPTOR, DGCR8, DHCR24, DHCR7, DHODH, DHRS11, DHTKD1, DHX16, DHX33, DHX37, DHX58, DHX8, DICER1, DIDO1, DIO3, DIP2A, DIP2B, DIP2C, DIRAS3, DIS3, DISP1, DISP2,
DLD, DLEC1, DLEU2L, DLGAP1, DLGAP2, DLGAP3, DLGAP4, DLK2, DLL4, DLX3, DLX5, DMC1, DMD, DMXL2, DNAH1, DNAH10, DNAH11, DNAH12, DNAH17, DNAH2, DNAH3, DNAH5, DNAH6, DNAH7, DNAH8,
DNAH9, DNAI4, DNAJA4, DNAJB1, DNAJB12, DNAJB6, DNAJB7, DNAJB8, DNAJC18, DNAJC5, DNAJC5G, DNAL1, DND1, DNER, DNHD1, DNM1, DNM2, DNMT1, DNMT3A, DNMT3B, DOCK1, DOCK10, DOCK11, DOCK3, DOCK4,
DOCK5, DOCK7, DOK2, DOLK, DOT1L, DPEP2, DPP3, DPP4, DPP9, DPPA2, DPY19L1, DPYSL4, DRC7, DRC9, DRD3, DRG2, DSC2, DSC3, DSCAM, DSCAML1, DSG2, DSP, DST, DTHD1, DTL,
DTX2, DTX3L, DUOX1, DUSP13B, DUSP14, DUSP22, DUSP26, DVL1, DVL2, DYNC1H1, DYNC2H1, DYRK1B, DYRK3, DYSF, DYTN, DZANK1, DZIP3, EBF1, EBF2, EBLN2, ECD, ECE1, ECE2, ECM2, ECPAS,
EDNRB, EEA1, EEF1DP1, EEF2K, EFCAB3, EFCAB6, EFCAB7, EFNB1, EFTUD2, EGFL6, EGFLAM, EGR2, EHBP1L1, EIF2AK4, EIF2B4, EIF2D, EIF2S1, EIF2S2, EIF3G, EIF3J, EIF4G1, EIF4G3, ELAVL3, ELFN1, ELMO1,
ELMO2, ELMO3, EMC1, EMCN, EMILIN2, EML2, EML3, EML4, ENAH, ENAM, ENGASE, ENPP2, ENPP4, ENPP7, ENTREP2, ENTREP3, EP300, EP400, EPB41L2, EPB42, EPDR1, EPG5, EPHA2, EPHA6, EPHB1,
EPHB2, EPHB4, EPO, EPPK1, EPS8L3, EPX, ERAP1, ERAP2, ERBB2, ERBB3, ERC1, ERCC6, ERCC6L, ERG, ERGIC3, ERI3, ERICH1, ERICH6, ERICH6B, ERLEC1, ERN2, ERVFRD-1, ESF1, ESPL1, ESRP1,
ESRP2, ESX1, ESYT1, ETFB, ETFDH, ETS1, ETV6, EVC, EVPL, EXD3, EXO1, EXOC3, EXOC3L1, EXOC4, EXOC6B, EZH1, F11, F12, F13A1, F2, F5, F8, FAABTP, FADS2, FAM107A,
FAM111A, FAM111B, FAM120A, FAM135A, FAM161A, FAM171A2, FAM171B, FAM186B, FAM47A, FAM47E, FANCD2, FARP2, FARSA, FARSB, FASN, FASTKD2, FASTKD4, FAT1, FAT2, FAT3, FAT4, FBLN2, FBN1, FBN2, FBN3,
FBXL12, FBXO11, FBXO22, FBXO27, FBXO3, FBXO38, FCGBP, FCGR3A, FCHO2, FCHSD1, FCHSD2, FCN3, FER1L6, FERMT1, FES, FEZ1, FEZF1, FGA, FGD3, FGD5, FGD6, FGF1, FGL1, FHOD1, FHOD3,
FIBP, FILIP1, FILIP1L, FKBP14, FKBP6, FKBP9, FLG2, FLI1, FLNA, FLNC, FLT1, FLT3LG, FLT4, FMN1, FMNL1, FMNL2, FMO1, FMOD, FMR1, FN1, FN3KRP, FNBP4, FNDC1, FNDC3B, FNIP2,
FOXA2, FOXA3, FOXC2, FOXF1, FOXK2, FOXN3, FOXO1, FOXP1, FOXP2, FOXP3, FOXR2, FRAS1, FREM1, FREM2, FREM3, FRG1BP, FRMD4A, FRMD7, FRMPD1, FRMPD4, FRRS1, FRYL, FSCB, FSHR, FSTL4,
FUBP1, FURIN, FUT2, FYCO1, FZD5, FZD8, G2E3, G6PC2, GAB3, GABBR2, GABRA1, GABRA2, GABRA4, GABRG3, GAD2, GAL3ST1, GALM, GALNT11, GALNT14, GALNT16, GALNT2, GALNT9, GALR3, GANAB, GAPDH,
GAPDHS, GARIN1A, GARNL3, GARS1, GART, GAS2L3, GASK1B, GATA4, GBE1, GBF1, GBP6, GCH1, GCK, GCM1, GCN1, GDF6, GDNF, GFAP, GFM2, GGA1, GGT5, GIGYF2, GIMAP2, GIMAP5, GIMAP8,
GINS1, GJA1, GJD4, GK, GK2, GLB1L, GLB1L3, GLI3, GLIS3, GLP2R, GLRA3, GLYR1, GM2A, GMDS, GMNC, GMPR, GNA15, GNAQ, GNAS, GNB1L, GNL3L, GOLGA1, GOLGA2, GOLGA3, GOLGA8J,
GOLGB1, GOLPH3L, GON4L, GOPC, GOT2, GP2, GP6, GPATCH3, GPATCH4, GPC5, GPI, GPM6A, GPN1, GPR132, GPR137, GPR151, GPR162, GPR173, GPR179, GPR21, GPR35, GPR37L1, GPR45, GPRASP1, GPRC5A,
GPRIN2, GPS2, GRAMD1C, GRAMD4, GRB14, GRB7, GREB1, GRIA3, GRID1, GRID2, GRIK4, GRIN2B, GRIP2, GRK4, GRM1, GRM3, GRM5, GRM6, GRM7, GRM8, GRPR, GSC, GSPT1, GTF2A1L, GTF2E2,
GTF2H1, GTF2IRD1, GTF2IRD2, GTF3C2, GTF3C4, GTSF1, GUCA1A, GUCY2C, GUCY2F, GUF1, GYS1, GZMH, H3-4, H3C3, HACL1, HAP1, HARS1, HAS1, HAS2, HAT1, HBE1, HBS1L, HCAR1, HCFC1, HDGFL1,
HEATR5B, HEATR6, HECA, HECTD1, HECW2, HELQ, HELZ, HERC1, HERC2, HERC6, HEXIM1, HHIP, HHLA2, HIC2, HIF1A, HIF3A, HIGD1B, HIP1, HIP1R, HIPK2, HIVEP2, HK2, HM13, HMCN1, HMGA1,
HMGN3, HMGXB3, HNF1A, HNF4G, HNRNPK, HNRNPLL, HNRNPM, HOXA11, HOXA3, HOXA5, HOXB1, HOXB5, HOXC4, HOXD3, HPDL, HPR, HPS1, HPS3, HPS6, HRAS, HRH1, HRNR, HS3ST2, HS3ST3B1, HS3ST4,
HS6ST2, HSD17B13, HSD17B2, HSD17B4, HSP90AB1, HSP90B1, HSPA9, HSPG2, HTR2C, HUS1, HVCN1, HYDIN, IBA57, ICAM3, ICE1, IDO2, IFI30, IFIH1, IFIT3, IFIT5, IFT122, IFT140, IFT172, IFT54, IFT88,
IGDCC3, IGDCC4, IGF2R, IGFBP2, IGFN1, IGLON5, IGSF1, IGSF10, IGSF3, IGSF9B, IK, IKZF1, IKZF3, IL17RA, IL17REL, IL18RAP, IL22RA2, IL23A, IL27RA, IL36R, ILF3, IMPG2, INF2, INO80, INO80C,
INPP4A, INPP5E, INPP5K, INPPL1, INSIG1, INSM1, INSM2, INSR, INTS12, INTS4, INTS8, IP6K1, IQCE, IQCF2, IQGAP1, IRF2BP1, IRS2, IRS4, IRX2, ISLR2, ISM2, ITGA10, ITGA11, ITGA2, ITGA2B,
ITGA4, ITGA9, ITGAX, ITGB3, ITGB6, ITIH1, ITM2C, ITPKC, ITPRIPL1, ITSN2, IZUMO1, IZUMO1R, IZUMO3, IZUMO4, JADE1, JAG1, JAK1, JAK2, JAKMIP2, JAKMIP3, JAML, JMJD7-PLA2G4B, JSRP1, KALRN, KANK2,
KANK4, KARS1, KAT6A, KAT6B, KBTBD4, KBTBD7, KCMF1, KCNA6, KCNAB3, KCND1, KCND2, KCNH7, KCNIP3, KCNJ2, KCNJ6, KCNK13, KCNMA1, KCNN1, KCNQ4, KCNQ5, KCNS2, KCNV2, KCTD15, KCTD9P2, KDM2B,
KDM4A, KDM4B, KDM4C, KDM5A, KDM5B, KDM5C, KDM6A, KDR, KIAA0232, KIAA0408, KIAA0586, KIAA0753, KIAA0825, KIAA1217, KIAA1614, KIAA1671, KIF13A, KIF18B, KIF1A, KIF21B, KIF26A, KIF26B, KIF2A, KIF5B, KIF6,
KIFAP3, KIR3DL1, KIRREL1, KIRREL3, KLC1, KLC2, KLF3, KLF9, KLHL1, KLHL10, KLHL11, KLHL15, KLHL18, KLHL2, KLHL40, KLHL6, KLRK1, KMT2A, KMT2C, KMT2D, KMT5A, KNL1, KNTC1, KPNA1, KPRP,
KRI1, KRT1, KRT10-AS1, KRT18, KRT26, KRT33A, KRT4, KRT71, KRT72, KRT77, KRT8, KRT8P11, KRTAP10-10, KRTAP12-2, KRTAP3-1, KRTAP4-7, KRTAP9-9, KYAT3, L1CAM, L3MBTL4, LACTB, LAG3, LAMA1, LAMA2, LAMA3,
LAMA4, LAMA5, LAMB3, LAMC1, LAMC2, LARP4, LAT, LATS2, LCT, LDB2, LDHB, LDLRAD2, LEMD2, LENG9, LEPROT, LETM1, LGI2, LGMN, LHX2, LHX8, LIFR, LILRA1, LILRA2, LILRB2, LILRB3,
LILRB4, LIMCH1, LIMD1, LIN9, LINGO1, LIPT1, LMAN2L, LMBR1, LMCD1, LMNA, LMNB2, LMNTD1, LMO7, LMTK1, LMTK2, LMTK3, LMX1B, LNPEP, LNPK, LNX1, LOC541473, LOXHD1, LOXL3, LPAR1, LPCAT1,
LPIN1, LRAT, LRBA, LRGUK, LRIF1, LRP1, LRP1B, LRP2, LRP5, LRP6, LRPPRC, LRR1, LRRC10, LRRC15, LRRC2, LRRC23, LRRC36, LRRC37A, LRRC37A3, LRRC39, LRRC43, LRRC49, LRRFIP1, LRRFIP2, LRRIQ1,
LRRK1, LRRTM1, LRSAM1, LSM14B, LTBP1, LTBR, LTN1, LUC7L2, LUZP1, LUZP2, LUZP4, LY6G5B, LY6H, LY9, LYST, MAB21L2, MADD, MAGEA1, MAGEA8, MAGEB16, MAGEB18, MAGEB6, MAGEC1, MAGEC3, MAGED2,
MAGI1, MAGI2, MAMDC4, MAML3, MAMLD1, MAN1A1, MAN1B1, MAN2B1, MAN2B2, MANEA, MAP1A, MAP1B, MAP1S, MAP2K1, MAP2K6, MAP3K13, MAP3K14, MAP3K21, MAP3K4, MAP3K5, MAP3K9, MAP4, MAP4K5, MAP7, MAP7D1,
MAP7D2, MAPK1, MAPK10, MAPK8IP2, MAPK8IP3, MAPT, MARF1, MARK1, MARK2, MARS1, MARS2, MARVELD3, MAST1, MAST3, MAST4, MATCAP2, MATN1, MATN4, MAVS, MBD1, MBD6, MBNL3, MBOAT7, MCF2, MCHR1,
MCM2, MCM7, MCM8, MCOLN1, MCOLN2, MDC1, MDM4, MDN1, ME2, MEAF6, MECP2, MED12, MED13, MED16, MED22, MED7, MEFV, MEGF10, MEGF6, MEGF8, MEGF9, MEIS1, MEOX2, METTL1, METTL13,
METTL17, METTL25B, METTL3, MEX3B, MFAP3L, MFN1, MFN2, MFRP, MFSD11, MGA, MGAM, MGAT2, MGAT3, MGAT4C, MGST1, MGST3, MIA3, MICAL1, MICAL2, MID2, MIEF1, MINDY4, MINK1, MIPEP, MITF,
MKI67, MKLN1, MKS1, MLC1, MLLT10, MLXIP, MLXIPL, MMACHC, MMD, MMP11, MMP16, MMP28, MMRN1, MMS19, MMS22L, MN1, MOB3A, MOCS1, MOGS, MOS, MOV10L1, MPDZ, MPEG1, MPHOSPH9, MPO,
MPRIP, MPV17, MPV17L2, MPZL2, MRE11, MRFAP1L1, MRGPRX3, MRM2, MRO, MROH2B, MRPL23, MRPL44, MRPL50, MRPS35, MSC, MSH6, MSL1, MSL2, MSLNL, MSR1, MST1R, MTFR2, MTM1, MTMR12, MTMR14
